Relations of Saccharomyces cerevisiae MDR1 in curated interaction databases, through Pathway Commons

MDR1 interacts with CCR4 (BioGRID) [PMID 29158339]; KRR1 (BioGRID) [PMID 12150911]; NAB2 (BioGRID) [PMID 19840948]; NOP14 (BioGRID) [PMID 12150911]; PTK2 (BioGRID) [PMID 16319894]; SSA2 (IntAct) [PMID 16429126].